Tonsil-L2-Crypt
Homo sapiens, Enrichr library Azimuth 2023

Set type: marker genes of a cell type
Resource: https://azimuth.hubmapconsortium.org/

Genes (9):
- IGSF21 (immunoglobin superfamily member 21)
- PALMD (palmdelphin)
- GJB3 (gap junction protein beta 3)
- CYP4X1 (cytochrome P450 family 4 subfamily X member 1)
- TACSTD2 (tumor associated calcium signal transducer 2)
- ARHGAP29 (Rho GTPase activating protein 29)
- GNG12 (G protein subunit gamma 12)
- GJB4 (gap junction protein beta 4)
- TMEM54 (transmembrane protein 54)
